# GOBP_POSITIVE_REGULATION_OF_INTRACELLULAR_PROTEIN_TRANSPORT

Organism: Homo sapiens
Source: MSigDB 2026.2.Hs, GO biological process

positive regulation of intracellular protein transport

Members (74):
ASPH, PIK3R1, CDH1, PCNT, BAG3, RAPGEF3, JUP, HYAL2, PLK3, KIF20B, HDAC3, IL1B, GSK3B, SIRT6, PIK3R2, DMAP1, ZPR1, OAZ1, RAN, VAMP2, CHRM1, ZIC1, MDM2, XPO4, LEP,
CEP131, ZC3H12A, XBP1, PDCD10, PRP4K, EP300, PRKCD, YWHAE, PCM1, CHP2, TPR, SFN, PRR5L, IPO5, AKT1, CDK1, LINC01134, MAVS, FLNA, TARDBP, SMAD3, RIPOR1, HCLS1, RUFY3, TGFB1,
RBM22, TENM1, ICE1, EMD, RAB29, AKAP5, UBR5, CEP290, ECT2, EFCAB7, PRKD1, JAK2, CAMK1, ZDHHC2, ZFAND1, MLLT6, HSP90AA1, ANP32B, GAS6, FAM170A, OAZ3, OAZ2, B3GAT3, TRIM28

Exact source: GO:0090316
